Relations of Homo sapiens KLK6 in curated interaction databases, through Pathway Commons

KLK6 interacts with ACBD4 (IntAct) [PMID 32814053]; ACP2 (IntAct) [PMID 32814053]; ACSM3 (IntAct) [PMID 32814053]; AGPAT1 (BioGRID) [PMID 33961781]; ALKBH8 (IntAct) [PMID 32814053]; APP (IntAct) [PMID 12878203, 32814053]; ARFGAP3 (IntAct) [PMID 32814053]; ARMCX4 (IntAct) [PMID 32814053]; ASB13 (IntAct) [PMID 32814053]; ASPH (IntAct) [PMID 32814053]; ATP23 (IntAct) [PMID 32814053]; ATP6V0C (IntAct) [PMID 32814053]; BAG3 (IntAct) [PMID 32814053]; BAHD1 (IntAct) [PMID 32814053]; BAIAP2 (IntAct) [PMID 32814053]; BCAP31 (IntAct) [PMID 32814053]; BET1 (IntAct) [PMID 32814053]; BEX2 (IntAct) [PMID 32814053]; BZW1 (IntAct) [PMID 32814053]; C11orf54 (IntAct) [PMID 32814053]; C18orf21 (BioGRID) [PMID 33961781]; CARD9 (IntAct) [PMID 32814053]; CATSPERD (IntAct) [PMID 32814053]; CCR1 (BioGRID) [PMID 33961781]; CDH16 (IntAct) [PMID 32814053].
KLK6 interacts with CDK8 (IntAct) [PMID 32814053]; CDYL (IntAct/BioGRID) [PMID 28514442, 33961781]; CERS3 (BioGRID) [PMID 33961781]; CFL2 (IntAct) [PMID 32814053]; CHDH (IntAct) [PMID 32814053]; CLDN11 (IntAct) [PMID 32814053]; CNPY3 (IntAct) [PMID 32814053]; COL4A1 (IntAct) [PMID 12878203]; COL4A2 (IntAct) [PMID 12878203]; COL4A3 (IntAct) [PMID 12878203]; COL4A4 (IntAct) [PMID 12878203]; COL4A5 (IntAct) [PMID 12878203]; COL4A6 (IntAct) [PMID 12878203]; COL9A1 (IntAct) [PMID 32814053]; COX4I1 (IntAct) [PMID 32814053]; CPSF4 (IntAct/BioGRID) [PMID 28514442]; CSN1S1 (IntAct) [PMID 12878203]; CSNK2A1 (IntAct) [PMID 32814053]; CTSH (IntAct) [PMID 32814053]; DBH (IntAct) [PMID 32814053]; DCAF7 (IntAct) [PMID 32814053]; DCUN1D5 (IntAct) [PMID 32814053]; DPY19L3 (IntAct) [PMID 32814053]; DYNLL1 (IntAct) [PMID 32814053]; EIF2B5 (IntAct) [PMID 32814053].
KLK6 interacts with EIF4B (IntAct) [PMID 32814053]; EMC7 (IntAct/BioGRID) [PMID 28514442]; EPB42 (IntAct) [PMID 32814053]; ERICH3 (IntAct) [PMID 32814053]; ESRP1 (IntAct) [PMID 32814053]; FA2H (IntAct) [PMID 32814053]; FAAP20 (IntAct) [PMID 32814053]; FASTK (IntAct) [PMID 32814053]; FAU (IntAct) [PMID 32814053]; FBXO42 (IntAct/BioGRID) [PMID 28514442, 33961781]; FCGR2B (IntAct) [PMID 32814053]; FGA (IntAct) [PMID 12878203]; FGB (IntAct) [PMID 12878203]; G2E3 (IntAct) [PMID 32814053]; GABPA (BioGRID) [PMID 33961781]; GADD45A (IntAct) [PMID 32814053]; GATA1 (IntAct) [PMID 32814053]; GFOD1 (IntAct) [PMID 32814053]; HK3 (IntAct) [PMID 32814053]; HMG20B (IntAct) [PMID 32814053]; HS2ST1 (IntAct) [PMID 32814053]; HVCN1 (IntAct) [PMID 32814053]; IHO1 (IntAct) [PMID 32814053]; IL16 (IntAct) [PMID 32814053]; INCA1 (IntAct) [PMID 32814053].
KLK6 interacts with INPP5K (IntAct) [PMID 32814053]; INVS (IntAct) [PMID 32814053]; KLF3 (IntAct) [PMID 32814053]; KLHL20 (IntAct) [PMID 32814053]; KLK8 (IntAct) [PMID 32814053]; KRT19 (IntAct) [PMID 32814053]; KRT81 (IntAct) [PMID 32814053]; KRTAP19-5 (IntAct) [PMID 32814053]; KRTAP19-7 (IntAct) [PMID 32814053]; KRTAP8-1 (IntAct) [PMID 32814053]; LARP4B (IntAct) [PMID 32814053]; LASP1 (IntAct) [PMID 32814053]; LGALS9C (IntAct) [PMID 32814053]; LMX1A (IntAct) [PMID 32814053]; LOXL4 (IntAct) [PMID 32814053]; LSP1 (IntAct/BioGRID) [PMID 25640309]; MAP3K5 (IntAct) [PMID 32814053]; MAPK11 (IntAct) [PMID 32814053]; MATK (IntAct) [PMID 32814053]; METTL13 (IntAct) [PMID 32814053]; MFSD10 (IntAct) [PMID 32814053]; MLST8 (IntAct) [PMID 32814053]; NAA38 (IntAct) [PMID 32814053]; NEUROG1 (IntAct) [PMID 32814053]; NMU (IntAct) [PMID 32814053].
KLK6 interacts with NOD1 (IntAct) [PMID 32814053]; NPM1 (IntAct) [PMID 32814053]; NRSN1 (BioGRID) [PMID 33961781]; NUDCD2 (BioGRID) [PMID 32665550]; OR2A4 (BioGRID) [PMID 33961781]; PABIR3 (IntAct) [PMID 32814053]; PALB2 (IntAct/BioGRID) [PMID 25640309]; PAX2 (IntAct/BioGRID) [PMID 25640309]; PCNP (IntAct) [PMID 32814053]; PCSK7 (IntAct) [PMID 32814053]; PDCL (IntAct) [PMID 32814053]; PHF11 (BioGRID) [PMID 33961781]; PIGT (BioGRID) [PMID 33961781]; PINK1 (BioGRID) [PMID 33961781]; PODXL2 (IntAct) [PMID 32814053]; POLR1E (IntAct) [PMID 32814053]; POLR2E (IntAct) [PMID 32814053]; PPP1R21 (IntAct) [PMID 32814053]; PRAM1 (IntAct) [PMID 32814053]; PRPF39 (IntAct) [PMID 32814053]; PSME3 (IntAct) [PMID 32814053]; PTN (IntAct) [PMID 32814053]; PTTG1IP (IntAct) [PMID 32814053]; RBFOX1 (IntAct) [PMID 32814053]; RBM4 (IntAct) [PMID 32814053].
KLK6 interacts with RBM5 (IntAct) [PMID 32814053]; RGR (IntAct) [PMID 32814053]; RNF115 (BioGRID) [PMID 33961781]; RNF208 (IntAct) [PMID 32814053]; RNF34 (IntAct) [PMID 32814053]; SARAF (BioGRID) [PMID 33961781]; SCAPER (IntAct) [PMID 32814053]; SDCCAG8 (IntAct) [PMID 32814053]; SEMA4G (IntAct) [PMID 32814053]; SERPINC1 (HPRD) [PMID 12878203]; SERPINF2 (HPRD) [PMID 12878203]; SIAH1 (IntAct) [PMID 32814053]; SLC25A6 (BioGRID) [PMID 33961781]; SLC26A1 (IntAct) [PMID 32814053]; SMAD5 (IntAct) [PMID 32814053]; SNCA (IntAct/BioGRID/HPRD) [PMID 12928483, 32814053]; SPATA46 (IntAct) [PMID 32814053]; SPATS1 (IntAct) [PMID 32814053]; SPON2 (IntAct) [PMID 32814053]; SPRY4 (IntAct) [PMID 32814053]; SSUH2 (BioGRID) [PMID 33961781]; STAC (IntAct) [PMID 32814053]; STRBP (IntAct/BioGRID) [PMID 28514442]; STX11 (IntAct) [PMID 32814053]; SUFU (IntAct) [PMID 32814053].
KLK6 interacts with SUV39H1 (IntAct) [PMID 32814053]; SYNCRIP (IntAct) [PMID 32814053]; TCP10L (IntAct) [PMID 32814053]; TENT5B (IntAct) [PMID 32814053]; TFAP4 (IntAct) [PMID 32814053]; THADA (IntAct) [PMID 32814053]; TLE6 (IntAct) [PMID 32814053]; TMEM87A (BioGRID) [PMID 33961781]; TMPRSS6 (IntAct) [PMID 32814053]; TMTC1 (IntAct) [PMID 32814053]; TNFAIP8L1 (IntAct) [PMID 32814053]; TNIP3 (IntAct) [PMID 32814053]; TNPO2 (IntAct) [PMID 32814053]; TOX (IntAct) [PMID 32814053]; TPM3 (IntAct) [PMID 32814053]; TRNAU1AP (IntAct) [PMID 32814053]; TSG101 (IntAct/BioGRID) [PMID 25640309]; TSPAN2 (IntAct) [PMID 32814053]; TSPAN33 (IntAct) [PMID 32814053]; TUBA4A (IntAct/BioGRID) [PMID 28514442]; TUBB3 (IntAct/BioGRID) [PMID 28514442]; TUT7 (IntAct) [PMID 32814053]; TWSG1 (IntAct) [PMID 32814053]; UBE2U (BioGRID) [PMID 33961781]; UBE2V1 (IntAct) [PMID 32814053].
KLK6 interacts with UNKL (IntAct) [PMID 32814053]; UQCC1 (IntAct) [PMID 32814053]; WDR5 (IntAct) [PMID 32814053]; WWOX (IntAct) [PMID 32814053]; WWP2 (IntAct) [PMID 32814053]; XPO5 (IntAct) [PMID 32814053]; ZNF444 (IntAct) [PMID 32814053].